Organism: Homo sapiens
Source: MSigDB 2026.2.Hs, GO biological process

Members (14):
- PRDM12 (PR/SET domain 12)
- POU3F2 (POU class 3 homeobox 2)
- POU4F1 (POU class 4 homeobox 1)
- DLL1 (delta like canonical Notch ligand 1)
- SERTM2 (serine rich and transmembrane domain containing 2)
- ESRP1 (epithelial splicing regulatory protein 1)
- LMO4 (LIM domain only 4)
- ISL2 (ISL LIM homeobox 2)
- ASCL1 (achaete-scute family bHLH transcription factor 1)
- ISL1 (ISL LIM homeobox 1)
- SMAD4 (SMAD family member 4)
- MYT1L (myelin transcription factor 1 like)
- MNX1 (motor neuron and pancreas homeobox 1)
- MIR125A (microRNA 125a)

Set: GOBP_NEURON_FATE_SPECIFICATION
neuron fate specification
Exact source: GO:0048665
